Organism: Mus musculus
Source: MSigDB 2026.2.Mm, Mammalian Phenotype Ontology

Members (17):
Ercc2, Gata3, Hoxc13, Acer1, Cchcr1, Ttc7, Flg, Foxn1, Tgm3, Gsdma3, Pkp3, Sox21, Liph, Sgk3, Tmem79, Krt75, Sp6

Gene set: MP_ABNORMAL_HAIR_CUTICLE
anomalies in the thin, smooth and glossy outer protective cell layer of hair shaft
Exact source: MP:0003810
